Organism: Homo sapiens
Source: miEAA, NPInter mature

microRNAs (7):
- hsa-miR-129-2-3p
- hsa-miR-125a-3p
- hsa-miR-4319
- hsa-miR-125b-5p
- hsa-miR-874-3p
- hsa-miR-129-5p
- hsa-miR-154-3p

microRNA set: NONHSAG043138
